TG(14:1(9Z)/22:5(7Z,10Z,13Z,16Z,19Z)/20:2n6)
Homo sapiens, Harmonizome dataset HMDB Metabolites of Enzymes

Link: http://www.hmdb.ca/metabolites/HMDB48355
Set type: metabolite
Association: protein-metabolite associations by manual literature curation
Measurement: association by literature curation

Genes (34):
- APOA1 (apolipoprotein A1)
- APOA4 (apolipoprotein A4)
- APOA5 (apolipoprotein A5)
- APOB (apolipoprotein B)
- APOC3 (apolipoprotein C3)
- APOE (apolipoprotein E)
- CD36 (CD36 molecule (CD36 blood group))
- CEL (carboxyl ester lipase)
- CES1 (carboxylesterase 1)
- CETP (cholesteryl ester transfer protein)
- CPT1A (carnitine palmitoyltransferase 1A)
- CPT1B (carnitine palmitoyltransferase 1B)
- CPT2 (carnitine palmitoyltransferase 2)
- DGAT1 (diacylglycerol O-acyltransferase 1)
- DGAT2 (diacylglycerol O-acyltransferase 2)
- LIPA (lipase A, lysosomal acid type)
- LIPC (lipase C, hepatic type)
- LIPE (lipase E, hormone sensitive type)
- LIPF (lipase F, gastric type)
- LIPG (lipase G, endothelial type)
- LPL (lipoprotein lipase)
- MGLL (monoglyceride lipase)
- MOGAT1 (monoacylglycerol O-acyltransferase 1)
- MOGAT2 (monoacylglycerol O-acyltransferase 2)
- MOGAT3 (monoacylglycerol O-acyltransferase 3)
- MTTP (microsomal triglyceride transfer protein)
- P4HB (prolyl 4-hydroxylase subunit beta)
- PLB1 (phospholipase B1)
- PNLIP (pancreatic lipase)
- PNLIPRP1 (pancreatic lipase related protein 1)
- PNLIPRP2 (pancreatic lipase related protein 2 (gene/pseudogene))
- PNPLA3 (patatin like domain 3, 1-acylglycerol-3-phosphate O-acyltransferase)
- PNPLA4 (patatin like domain 4, phospholipase and triacylglycerol lipase)
- SLC27A1 (solute carrier family 27 member 1)
